ectoderm (part 1 of 5)
Xenopus laevis, Alliance of Genome Resources curated wild-type expression

Primary germ layer that is the outer of the embryo's germ layers and gives rise to epidermis and neural tissue.

Identifier: XAO:0000001
Parent terms: is a primary germ layer

Genes expressed here (1652):
- 1a11.L: (NF stage 10 to 12.5, RNA in situ) PMID:10781937; (NF stage 18, RNA in situ) PMID:15614783; 1 more
- a2m.S: (NF stage 29 and 30 to 35/36, RNA in situ) PMID:11335125
- aadat.S: (NF stage 18, RNA in situ) PMID:15893974
- abcf2.L: (NF stage 20, RNA in situ) PMID:30311321
- abl2.L (ABL proto-oncogene 2, non-receptor tyrosine kinase L homeolog): (NF stage 28, RNA in situ) PMID:22305799; (NF stage 10.25, RNA in situ) PMID:22305799; 3 more
- acod1lb.L: (NF stage 11, RNA in situ) PMID:16916602; (NF stage 14, RNA in situ) PMID:16916602
- acta1.S: (NF stage 35 and 36 to 37/38, RNA in situ) PMID:21839736
- actg1.L: (NF stage 33 and 34, RNA in situ) PMID:7848827
- acvr1.L: (NF stage 20, RNA in situ) PMID:28584091; (NF stage 16, RNA in situ) PMID:28584091
- acvr1b.S (activin A receptor type 1B S homeolog): (NF stage 18, RNA in situ) PMID:15614766; (NF stage 22, RNA in situ) PMID:15614766; 5 more
- acvr2a.L: (NF stage 20, RNA in situ) PMID:28584091; (NF stage 16, RNA in situ) PMID:28584091; 1 more
- acvr2b.L: (NF stage 20, RNA in situ) PMID:28584091; (NF stage 16, RNA in situ) PMID:28584091; 2 more
- adam10.L: (NF stage 20, RNA in situ) PMID:9244301; (NF stage 14, RNA in situ) PMID:9244301
- adam11.L: (NF stage 25, RNA in situ) PMID:9882486; (NF stage 22, RNA in situ) PMID:9882486
- adam13.L: (NF stage 15 to 20, RNA in situ) PMID:11804027; (NF stage 15, RNA in situ) PMID:11804027; 9 more
- adam19.S (ADAM metallopeptidase domain 19 S homeolog): (NF stage 22 to 44, RNA in situ) PMID:19027850; (NF stage 25, RNA in situ) PMID:19027850
- adam9.L: (NF stage 25, RNA in situ) PMID:9882486
- adamts1.L: (NF stage 26, RNA in situ) PMID:16690049; (NF stage 12, RNA in situ) PMID:16690049; 2 more
- adamts9.L: (NF stage 35 and 36 to 37/38, RNA in situ) PMID:29935379; (NF stage 22, RNA in situ) PMID:29935379
- adgra2.L: (NF stage 23 to 25, RNA in situ) PMID:29462671; (NF stage 23, RNA in situ) PMID:29462671; 3 more
- adipor2.L: (NF stage 18, RNA in situ) PMID:20503379
- admp.S: (NF stage 12.5 to 22, RNA in situ) PMID:8575329
- adrm1.S: (NF stage 15 to 19, RNA in situ) PMID:10610020; (NF stage 35 and 36, RNA in situ) PMID:10610020; 1 more
- ag1.L: (NF stage 13, RNA in situ) PMID:17706467; (NF stage 13, RNA in situ) PMID:8626031; 15 more
- agr2.L: (NF stage 15, RNA in situ) PMID:12711553; (NF stage 18, RNA in situ) PMID:12711553
- ak3.L: (NF stage 15, RNA in situ) PMID:24360908; (NF stage 14 to 25, RNA in situ) PMID:24360908
- akap12.L (A-kinase anchoring protein 12 L homeolog): (NF stage 25 to 35/36, RNA in situ) PMID:11165490; (NF stage 13 to 21, RNA in situ) PMID:11165490
- akirin2.L: (NF stage 15, RNA in situ) PMID:28193841; (NF stage 33 and 34, RNA in situ) PMID:28193841; 2 more
- akt1.S: (NF stage 15 to 20, RNA in situ) PMID:28634230
- akt2.L: (NF stage 15 to 20, RNA in situ) PMID:28634230
- alad.L: (NF stage 14 to 28, RNA in situ) PMID:19181189
- alas1.L: (NF stage 14 to 28, RNA in situ) PMID:19181189
- alcam.L: (NF stage 13, RNA in situ) PMID:18598690; (NF stage 24, RNA in situ) PMID:19660447; 8 more
- aldh1a2.L (aldehyde dehydrogenase 1 family member A2 L homeolog): (NF stage 24 to 28, RNA in situ) PMID:22405964; (NF stage 33 and 34, RNA in situ) PMID:20969978; 10 more
- als2.L: (NF stage 11, RNA in situ) PMID:16916602; (NF stage 14, RNA in situ) PMID:16916602
- amer2.S: (NF stage 16, RNA in situ) PMID:22128170
- ammecr1.L: (NF stage 18, RNA in situ) PMID:15893974
- amotl2.S: (NF stage 16 to 23, RNA in situ) PMID:18007592
- angpt4.2.L: (NF stage 13, RNA in situ) PMID:15763213
- ankef1.L: (NF stage 13 to 21, RNA in situ) PMID:17475493
- anos1.L: (NF stage 17, RNA in situ) PMID:29277616; (NF stage 14 to 17, RNA in situ) PMID:29277616; 4 more
- anos1.S: (NF stage 22, RNA in situ) PMID:24360906; (NF stage 17, RNA in situ) PMID:24360906; 1 more
- anxa5.L: (NF stage 29 and 30, RNA in situ) PMID:9831640
- ap2a1.L: (NF stage 18, RNA in situ) PMID:25617436
- ap2a2.L: (NF stage 33 and 34, RNA in situ) PMID:19895805
- apc.S (adenomatous polyposis coli S homeolog): (NF stage 26 to 32, RNA in situ) PMID:28634230; (NF stage 15 to 20, RNA in situ) PMID:28634230
- apln.L: (NF stage 11, RNA in situ) PMID:16916602; (NF stage 14, RNA in situ) PMID:16916602; 1 more
- aplnr.L: (NF stage 33 and 34, RNA in situ) PMID:10328926; (NF stage 33 and 34, RNA in situ) PMID:11830576; 2 more
- apoc1.L: (NF stage 21 to 22, RNA in situ) PMID:29346450; (NF stage 27 to 33/34, RNA in situ) PMID:29346450; 6 more
- appl1.L: (NF stage 17, RNA in situ) PMID:20568240; (NF stage 7, RNA in situ) PMID:20568240; 1 more
- appl2.L: (NF stage 17 to 21, RNA in situ) PMID:20568240
- aqp3.L: (NF stage 10, RNA in situ) PMID:29113748; (NF stage 16 to 18, RNA in situ) PMID:19384961; 6 more
- aqp3.S: (NF stage 16, RNA in situ) PMID:19384961
- arf6.S: (NF stage 11.5 to 15, RNA in situ) PMID:16824954
- arfgap1.S: (NF stage 14, RNA in situ) PMID:12454924; (NF stage 17 to 18, RNA in situ) PMID:12454924
- arfgap3.S: (NF stage 15, RNA in situ) PMID:16824954
- arhgap21.L: (NF stage 10.5, RNA in situ) PMID:12711552; (NF stage 25, RNA in situ) PMID:12711552; 3 more
- arhgef2.S (Rho/Rac guanine nucleotide exchange factor 2 S homeolog): (NF stage 10, RNA in situ) PMID:10525189; (NF stage 18, RNA in situ) PMID:10525189; 2 more
- arid1a.S: (NF stage 15 to 20, RNA in situ) PMID:28634230
- arid3a.S: (NF stage 13, RNA in situ) PMID:15680369; (NF stage 12.5, RNA in situ) PMID:15680369; 4 more
- arl5c.L: (NF stage 11, RNA in situ) PMID:15298682; (NF stage 24, RNA in situ) PMID:15298682
- arl8b.L: (NF stage 29 and 30, RNA in situ) PMID:20503379; (NF stage 18, RNA in situ) PMID:20503379
- armc1.L: (NF stage 18 to 19, RNA in situ) PMID:14516665; (NF stage 18, RNA in situ) PMID:14516665
- arnt.S: (NF stage 3 (4-cell), RNA in situ) PMID:11578881; (NF stage 20, RNA in situ) PMID:25403746; 4 more
- arrb1.S: (NF stage 28, RNA in situ) PMID:23665017
- arrb2.L: (NF stage 10 to 20, RNA in situ) PMID:25403746
- arvcf.L: (NF stage 18, RNA in situ) PMID:22028109; (NF stage 26 to 27, RNA in situ) PMID:22028109; 1 more
- arx.S: (NF stage 22 to 31, RNA in situ) PMID:15614781; (NF stage 14, RNA in situ) PMID:17074314; 3 more
- ascl1.L: (NF stage 12 to 16, RNA in situ) PMID:25786414; (NF stage 14, RNA in situ) PMID:15261839; 3 more
- ascl2.L: (NF stage 18, RNA in situ) PMID:16879817; (NF stage 18, RNA in situ) PMID:10851138; 3 more
- ascl2.S: (NF stage 11.5, RNA in situ) PMID:8275858; (NF stage 17, RNA in situ) PMID:8275858; 6 more
- ascl4.L: (NF stage 13 to 21, RNA in situ) PMID:12421719
- aspn.L: (NF stage 22, RNA in situ) PMID:26443635; (NF stage 18, RNA in situ) PMID:26443635
- astl2e.2.L (astacin-like metallo-endopeptidase 2 gene e2 L homeolog): (NF stage 29 and 30, RNA in situ) PMID:15763213
- astl3a.L: (NF stage 29 and 30, RNA in situ) PMID:12454935; (NF stage 26, RNA in situ) PMID:8787748; 8 more
- asxl3.L (ASXL transcriptional regulator 3 L homeolog): (NF stage 15, RNA in situ) PMID:32132929; (NF stage 35 and 36, RNA in situ) PMID:32132929
- atf4.L: (NF stage 31, RNA in situ) PMID:22006799
- atf5.2.S: (NF stage 33 and 34, RNA in situ) PMID:15977180
- atoh1.L: (NF stage 24, RNA in situ) PMID:27576864; (NF stage 28, RNA in situ) PMID:27576864
- atoh7.S: (NF stage 20, RNA in situ) PMID:12454929; (NF stage 18, RNA in situ) PMID:12454929
- atp1a1.L: (NF stage 17, RNA in situ) PMID:8631513; (NF stage 14, RNA in situ) PMID:8631513
- atp1b1.S: (NF stage 37 and 38, RNA in situ) PMID:17521625
- atp1b2.S: (NF stage 24 to 39, RNA in situ) PMID:11686233
- atp1b3.L: (NF stage 24 to 39, RNA in situ) PMID:11686233
- atp2a1.S: (NF stage 12 to 18, RNA in situ) PMID:21074636
- atp2a2.S (ATPase, Ca++ transporting, cardiac muscle, slow twitch 2 S homeolog): (NF stage 26 to 37/38, RNA in situ) PMID:21074636; (NF stage 14 to 18, RNA in situ) PMID:21074636
- atp2a3.L: (NF stage 14 to 18, RNA in situ) PMID:21074636; (NF stage 26 to 37/38, RNA in situ) PMID:21074636; 2 more
- atp4a.L (ATPase H+/K+ transporting subunit alpha L homeolog): (NF stage 3 (4-cell), RNA in situ) PMID:22832275; (NF stage 2 (2-cell) to 6, RNA in situ) PMID:22832275; 2 more
- atp6ap1.L: (NF stage 29 and 30, RNA in situ) PMID:19946730
- atp6v0a4.L: (NF stage 13 to 20, RNA in situ) PMID:21266406
- aurka.L: (NF stage 14 to 18, RNA in situ) PMID:24155242; (NF stage 12 to 13, RNA in situ) PMID:24155242; 1 more
- axin1.S: (NF stage 12, RNA in situ) PMID:10072781; (NF stage 6.5, RNA in situ) PMID:10072781
- axin2l.L: (NF stage 12.5 to 13, RNA in situ) PMID:27091726; (NF stage 13 to 21, RNA in situ) PMID:27091726
- azin2.S: (NF stage 33 and 34, RNA in situ) PMID:11287202; (NF stage 26 to 29/30, RNA in situ) PMID:11287202
- b3gat1l.L: (NF stage 27, RNA in situ) PMID:18627098
- banf2.L: (NF stage 13, RNA in situ) PMID:19167377; (NF stage 20, RNA in situ) PMID:19167377; 1 more
- barhl2.S: (NF stage 15, RNA in situ) PMID:25468942
- barx1.L: (NF stage 33 and 34, RNA in situ) PMID:25446275; (NF stage 33 and 34 to 37/38, RNA in situ) PMID:25446275
- baz1b.L: (NF stage 18, RNA in situ) PMID:16448863; (NF stage 24 to 25, RNA in situ) PMID:16448863; 1 more
- baz2b.S: (NF stage 21, RNA in situ) PMID:22826267; (NF stage 27, RNA in situ) PMID:22826267
- bcar1.L: (NF stage 12.5 to 20, RNA in situ) PMID:26631802; (NF stage 33 and 34, RNA in situ) PMID:26631802
- bcar3.L: (NF stage 23, RNA in situ) PMID:26631802; (NF stage 18, RNA in situ) PMID:26631802; 6 more
- bcl9.L (BCL9 transcription coactivator L homeolog): (NF stage 15 to 20, RNA in situ) PMID:28634230
- bdnf.L: (NF stage 18, RNA in situ) PMID:17540021
- best2.L: (NF stage 20, RNA in situ) PMID:19406105
- bgn.S: (NF stage 26, RNA in situ) PMID:27101845
- birc5.S: (NF stage 15 to 20, RNA in situ) PMID:28634230
- bmal1.S: (NF stage 18, RNA in situ) PMID:18716681; (NF stage 23, RNA in situ) PMID:18716681
- bmi1.S (BMI1 proto-oncogene, polycomb ring finger S homeolog): (NF stage 15, RNA in situ) PMID:8555110; (NF stage 19, RNA in situ) PMID:8555110
- bmp1.S: (NF stage 18 to 19, RNA in situ) PMID:22863744
- bmp15.L: (NF stage 28, RNA in situ) PMID:19553676; (NF stage 3 (4-cell) to 28, RNA in situ) PMID:19553676
- bmp2.L: (NF stage 16, RNA in situ) PMID:28584091
- bmp2.S: (NF stage 19, RNA in situ) PMID:8541221; (NF stage 32 to 33/34, RNA in situ) PMID:8541221; 5 more
- bmp3.L: (NF stage 29 and 30, RNA in situ) PMID:12885561; (NF stage 10.5 to 13, RNA in situ) PMID:12885561; 1 more
- bmp4.L: (NF stage 10.5, RNA in situ) PMID:15893974; (NF stage 10.5, RNA in situ) PMID:15590738; 21 more
- bmp4.S: (NF stage 26 to 28, RNA in situ) PMID:17294367
- bmp5.L: (NF stage 16, RNA in situ) PMID:28584091
- bmp7.L: (NF stage 24 to 26, RNA in situ) PMID:28584091; (NF stage 20, RNA in situ) PMID:28584091; 7 more
- bmpr1a.L: (NF stage 10.25, RNA in situ) PMID:28695967; (NF stage 11.5, RNA in situ) PMID:28695967
- bmpr1a.S: (NF stage 13 to 16, RNA in situ) PMID:26780949
- bmpr1b.L: (NF stage 24 to 26, RNA in situ) PMID:28584091; (NF stage 37 and 38 to 39, RNA in situ) PMID:28584091; 9 more
- bmpr2.L: (NF stage 16, RNA in situ) PMID:28584091; (NF stage 20, RNA in situ) PMID:28584091
- bmpr2.S: (NF stage 15, RNA in situ) PMID:25750435
- bnip3.L: (NF stage 18, RNA in situ) PMID:30311321
- bop1.S: (NF stage 15, RNA in situ) PMID:21089078; (NF stage 20 to 25, RNA in situ) PMID:21089078
- bsg.L: (NF stage 17, RNA in situ) PMID:25127994
- btbd6.L: (NF stage 15 to 17, RNA in situ) PMID:18855900; (NF stage 33 and 34, RNA in situ) PMID:18855900; 6 more
- btg4.L: (tailbud stage, RNA in situ) PMID:16278889; (NF stage 22 to 44, RNA in situ) PMID:16278889
- btg5.2.S: (NF stage 10, RNA in situ) PMID:15975429; (NF stage 14 to 18, RNA in situ) PMID:15975429; 2 more
- btrc.S (beta-transducin repeat containing E3 ubiquitin protein ligase S homeolog): (NF stage 20, RNA in situ) PMID:26327321
- bzw2.L: (NF stage 16, RNA in situ) PMID:24801179; (NF stage 33 and 34, RNA in situ) PMID:24801179; 3 more
- c1h12orf43.L: (NF stage 29 and 30, RNA in situ) PMID:25157132; (NF stage 12, RNA in situ) PMID:25157132; 4 more
- c1h19orf25.L: (NF stage 10.5, RNA in situ) PMID:18094028; (NF stage 10, RNA in situ) PMID:18094028
- c2h2orf49.L: (NF stage 18, RNA in situ) PMID:16680723; (NF stage 12, RNA in situ) PMID:16680723; 1 more
- c3.L: (NF stage 26, RNA in situ) PMID:20643349; (NF stage 28, RNA in situ) PMID:15977180; 10 more
- c5.2.L: (NF stage 29 and 30, RNA in situ) PMID:15763213
- c9.L: (NF stage 19 to 20, RNA in situ) PMID:18956346; (NF stage 17, RNA in situ) PMID:18956346; 3 more
- cab39.L: (NF stage 11 to 18, RNA in situ) PMID:20503379
- cacna1a.S: (NF stage 13 to 21, RNA in situ) PMID:19795515
- cacna1b.S: (NF stage 13 to 21, RNA in situ) PMID:19795515
- cacna1c.L: (NF stage 10, RNA in situ) PMID:31690785
- cacna1c.S: (NF stage 13 to 21, RNA in situ) PMID:19795515
- cald1.L: (NF stage 13 to 14, RNA in situ) PMID:21795398; (NF stage 13 to 15, RNA in situ) PMID:21795398; 4 more
- camk4.L (calcium/calmodulin-dependent protein kinase IV L homeolog): (NF stage 24, RNA in situ) PMID:11076966
- cap1.L: (NF stage 10.5, RNA in situ) PMID:11960715; (NF stage 21, RNA in situ) PMID:11960715; 2 more
- cap2.L: (NF stage 20, RNA in situ) PMID:19598124
- capn8.3.L: (NF stage 18, RNA in situ) PMID:16109038
- carm1.S: (NF stage 18 to 20, RNA in situ) PMID:30127333; (NF stage 24, RNA in situ) PMID:30127333; 3 more
- casp3.L: (NF stage 13 to 14, RNA in situ) PMID:32141178
- casp9.S: (NF stage 15 to 20, RNA in situ) PMID:28634230
- cass4.L: (NF stage 14 to 18, RNA in situ) PMID:15465495
- casz1.L: (NF stage 17, RNA in situ) PMID:18410736; (NF stage 14, RNA in situ) PMID:18410736; 3 more
- cbfa2t2.L: (NF stage 16, RNA in situ) PMID:12385752; (NF stage 18, RNA in situ) PMID:16112102; 2 more
- cbfb.S: (NF stage 13 to 40, RNA in situ) PMID:20433948; (NF stage 20, RNA in situ) PMID:20433948; 2 more
- cbl.L: (NF stage 15 to 20, RNA in situ) PMID:28634230
- cby1.S: (NF stage 28 to 29/30, RNA in situ) PMID:25220153; (NF stage 28, RNA in situ) PMID:25220153; 1 more
- ccdc88c.S (coiled-coil domain containing 88C S homeolog): (NF stage 28, RNA in situ) PMID:16026968; (NF stage 18, RNA in situ) PMID:16026968; 1 more
- ccna1.L: (NF stage 8, RNA in situ) PMID:12711547
- ccna2.L: (NF stage 33 and 34, RNA in situ) PMID:12711547; (NF stage 8, RNA in situ) PMID:12711547; 6 more
- ccnb1.S: (NF stage 10, RNA in situ) PMID:12711547; (NF stage 20, RNA in situ) PMID:12711547; 9 more
- ccnb3.S: (NF stage 15 to 16, RNA in situ) PMID:18469223
- ccnd1.L: (NF stage 26, RNA in situ) PMID:12711547; (NF stage 19, RNA in situ) PMID:12711547; 12 more
- ccnd2.L: (NF stage 24, RNA in situ) PMID:12711547; (NF stage 20, RNA in situ) PMID:12711547; 1 more
- ccne1.S: (NF stage 24, RNA in situ) PMID:12711547; (NF stage 20, RNA in situ) PMID:12711547; 7 more
- ccnt1.L: (NF stage 18, RNA in situ) PMID:27343897; (NF stage 15, RNA in situ) PMID:27343897
- cct3.S: (NF stage 23, RNA in situ) PMID:8901050
- cd44.L: (NF stage 24, RNA in situ) PMID:16421194; (NF stage 20, RNA in situ) PMID:16421194; 1 more
- cd93.S: (NF stage 28, RNA in situ) PMID:18956346; (NF stage 26, RNA in situ) PMID:23637333
- cdc25a.S: (NF stage 20, RNA in situ) PMID:21948711; (NF stage 14, RNA in situ) PMID:21948711; 1 more
- cdc25b.L: (NF stage 20, RNA in situ) PMID:21948711; (NF stage 14, RNA in situ) PMID:21948711; 1 more
- cdc25c.S: (NF stage 11 to 14, RNA in situ) PMID:21948711
- cdc42.L: (NF stage 13 to 15, RNA in situ) PMID:11944942; (NF stage 11, RNA in situ) PMID:11944942; 1 more
- cdc42ep2.S: (NF stage 9, RNA in situ) PMID:15473906
- cdc42ep5.L: (NF stage 31, RNA in situ) PMID:23994638; (NF stage 21, RNA in situ) PMID:23994638; 2 more
- cdc45.L: (NF stage 13, RNA in situ) PMID:15533822; (NF stage 22, RNA in situ) PMID:15533822
- cdca7l.S: (NF stage 10 to 20, RNA in situ) PMID:25403746
- cdh1.L: (NF stage 17, RNA in situ) PMID:24204686
- cdh1.S: (NF stage 26 to 32, RNA in situ) PMID:28634230; (NF stage 25, RNA in situ) PMID:23712262; 4 more
- cdh11.L: (NF stage 28, RNA in situ) PMID:9739138
- cdh11.S: (NF stage 23, RNA in situ) PMID:9533956; (NF stage 10.5, RNA in situ) PMID:9533956; 6 more
- cdh2.L: (NF stage 15 to 16, RNA in situ) PMID:20534674; (NF stage 15, RNA in situ) PMID:20534674; 3 more
- cdh2.S (cadherin 2 S homeolog): (NF stage 15 to 20, RNA in situ) PMID:28634230
- cdh20.L: (NF stage 16, RNA in situ) PMID:10851138; (NF stage 17, RNA in situ) PMID:7496627
- cdh3.L (cadherin 3 L homeolog): (NF stage 15 to 17, RNA in situ) PMID:38388461
- cdh3.S: (NF stage 17, RNA in situ) PMID:26879760; (NF stage 9 to 10, RNA in situ) PMID:23801443
- cdh4.L: (NF stage 18, RNA in situ) PMID:18182442; (NF stage 11, RNA in situ) PMID:18182442; 1 more
- cdh6.L: (NF stage 13, RNA in situ) PMID:17034995; (NF stage 40, RNA in situ) PMID:11025223; 1 more
- cdk1.L: (NF stage 15, RNA in situ) PMID:12711547; (NF stage 18, RNA in situ) PMID:12711547; 5 more
- cdk1.S: (NF stage 15 to 20, RNA in situ) PMID:28634230
- cdk2.L: (NF stage 33 and 34, RNA in situ) PMID:12711547; (NF stage 20, RNA in situ) PMID:12711547; 7 more
- cdk4.S: (NF stage 8, RNA in situ) PMID:12711547; (NF stage 25, RNA in situ) PMID:12711547; 7 more
- cdk5r1l.S: (NF stage 20, RNA in situ) PMID:10049569; (NF stage 11 to 28, RNA in situ) PMID:9192869
- cdk9.L: (NF stage 16, RNA in situ) PMID:27343897; (NF stage 18, RNA in situ) PMID:27343897
- cdk9.S: (NF stage 18, RNA in situ) PMID:27343897; (NF stage 16, RNA in situ) PMID:27343897
- cdkn1a.L: (NF stage 15 to 20, RNA in situ) PMID:28634230; (NF stage 14, RNA in situ) PMID:16457797
- cdkn1b.S: (NF stage 15 to 20, RNA in situ) PMID:28634230
- cdkn2aip.L: (NF stage 15, RNA in situ) PMID:16281171
- cdkn2b.L: (NF stage 15 to 20, RNA in situ) PMID:28634230
- cdkn2d.L: (NF stage 19, RNA in situ) PMID:25309971
- cdknx.L (cyclin-dependent kinase inhibitor xic1 L homeolog): (NF stage 11.5, RNA in situ) PMID:12441293; (NF stage 18, RNA in situ) PMID:18442987; 19 more
- cdt1.L: (NF stage 15 to 20, RNA in situ) PMID:28634230
- cdx1.L: (NF stage 13 to 21, RNA in situ) PMID:27091726
- cdx1.S: (NF stage 18, RNA in situ) PMID:15128657
- cdx2.L: (NF stage 18 to 20, RNA in situ) PMID:24715458; (NF stage 18 to 25, RNA in situ) PMID:15128657; 6 more
- cdx4.L: (NF stage 17, RNA in situ) PMID:21464931; (NF stage 17, RNA in situ) PMID:19623617; 12 more
- cebpb.S: (NF stage 22, RNA in situ) PMID:9831641
- celf1.L: (NF stage 18, RNA in situ) PMID:15548579; (NF stage 16, RNA in situ) PMID:19757395; 3 more
- celf2.L: (NF stage 29 and 30, RNA in situ) PMID:19757395
- celf3.L: (NF stage 14, RNA in situ) PMID:19757395; (NF stage 25, RNA in situ) PMID:19757395; 5 more
- celsr1.S: (NF stage 35 and 36, RNA in situ) PMID:22028899
- celsr2.L: (NF stage 17, RNA in situ) PMID:12755329
- cfap53.L: (NF stage 18, RNA in situ) PMID:28621423
- cfi.L: (NF stage 14, RNA in situ) PMID:18956346; (NF stage 13, RNA in situ) PMID:18956346
- cfp.L: (NF stage 29 and 30, RNA in situ) PMID:18956346; (NF stage 20, RNA in situ) PMID:18956346; 2 more
- chd1.L: (NF stage 29 and 30, RNA in situ) PMID:32918369
- chd7.L: (NF stage 17 to 18, RNA in situ) PMID:21715424; (NF stage 28, RNA in situ) PMID:14729263
- chfr.L: (NF stage 15 to 20, RNA in situ) PMID:28634230
- chrd.L: (NF stage 8, RNA in situ) PMID:29866901
- chrd.S: (NF stage 17 to 18, RNA in situ) PMID:17950579; (NF stage 13, RNA in situ) PMID:18775317; 7 more
- chrna1.L: (NF stage 41, RNA in situ) PMID:19598125
- cirbp.L: (NF stage 14, RNA in situ) PMID:18687117; (NF stage 11 to 11.5, RNA in situ) PMID:9602141; 7 more
- clasp1.S: (NF stage 10.5, RNA in situ) PMID:22507908; (NF stage 29 and 30, RNA in situ) PMID:22507908; 1 more
- clcnkb.L: (NF stage 11 to 14, RNA in situ) PMID:25403746; (NF stage 35 and 36, RNA in situ) PMID:16574097; 1 more
- cldn1.S: (NF stage 29 and 30, RNA in situ) PMID:20576541; (NF stage 10 to 12.5, RNA in situ) PMID:20576541; 1 more
- cldn4.L: (NF stage 14, RNA in situ) PMID:16916602; (NF stage 10 to 12.5, RNA in situ) PMID:16916602
- cldn5.L: (NF stage 13 to 16, RNA in situ) PMID:21069826; (NF stage 10, RNA in situ) PMID:21069826; 1 more
- cldn6.2.L: (NF stage 11, RNA in situ) PMID:14516656; (NF stage 13 to 21, RNA in situ) PMID:14516656; 5 more
- cldn6.L: (NF stage 21, RNA in situ) PMID:14516656; (NF stage 15 to 18, RNA in situ) PMID:14516656; 1 more
- cldn7.L: (NF stage 21, RNA in situ) PMID:14516656; (NF stage 13 to 21, RNA in situ) PMID:14516656; 1 more
- clip1.L: (NF stage 18, RNA in situ) PMID:22507908; (NF stage 10.5, RNA in situ) PMID:22507908
- cmtm5.L (CKLF-like MARVEL transmembrane domain containing 5 L homeolog): (NF stage 19, RNA in situ) PMID:19681139
- cnbp.L: (NF stage 10.25 to 10.5, RNA in situ) PMID:9489766
- cnfn.L: (NF stage 24 to 33/34, RNA in situ) PMID:25403746; (NF stage 20, RNA in situ) PMID:25403746; 2 more
- cnn2.L: (NF stage 1, RNA in situ) PMID:16916602; (NF stage 14, RNA in situ) PMID:16916602
- cnr1.S: (NF stage 19, RNA in situ) PMID:25652037
- cnrip1.L: (NF stage 25, RNA in situ) PMID:25652037; (NF stage 12, RNA in situ) PMID:25652037; 2 more
- col2a1.L: (NF stage 46, RNA in situ) PMID:1918153
- col9a2.L (collagen, type IX, alpha 2 L homeolog): (NF stage 13, RNA in situ) PMID:25896280; (NF stage 12 to 13, RNA in situ) PMID:25896280
- cox4i1.L: (NF stage 20, RNA in situ) PMID:30311321
- cpn1.S: (NF stage 24, RNA in situ) PMID:19224982
- cpox.L: (NF stage 14 to 28, RNA in situ) PMID:19181189
- crabp2.L: (NF stage 17, RNA in situ) PMID:20979027; (NF stage 18, RNA in situ) PMID:19384961; 1 more
- crb2.S: (NF stage 15 to 20, RNA in situ) PMID:11804027
- crebbp.L: (NF stage 15, RNA in situ) PMID:30560112
- crem.L: (NF stage 32, RNA in situ) PMID:27576864; (NF stage 17, RNA in situ) PMID:27576864
- crim1.L: (NF stage 18, RNA in situ) PMID:22427856; (NF stage 12.5, RNA in situ) PMID:22427856
- crip1.S: (NF stage 25, RNA in situ) PMID:26154325
- crip2.S: (NF stage 29 and 30, RNA in situ) PMID:26154325; (NF stage 25, RNA in situ) PMID:26154325
- cripto.2.S: (NF stage 15, RNA in situ) PMID:16339189
- crk.L: (NF stage 15 to 20, RNA in situ) PMID:28634230
- crx.L: (NF stage 11.5, RNA in situ) PMID:10940620; (NF stage 12, RNA in situ) PMID:10940620; 6 more
- crx.S (cone-rod homeobox S homeolog): (NF stage 18, RNA in situ) PMID:18386826; (NF stage 14, RNA in situ) PMID:18521943
- cryaa.S (crystallin alpha A S homeolog): (NF stage 26 to 32, RNA in situ) PMID:12112470
- crybb1.S: (NF stage 26 to 32, RNA in situ) PMID:12112470
- csk.S: (NF stage 10 to 11, RNA in situ) PMID:19123139; (NF stage 16, RNA in situ) PMID:19123139; 1 more
- csnk2a1.S: (NF stage 18, RNA in situ) PMID:15893974
- csnk2b.S: (NF stage 9 to 10, RNA in situ) PMID:21089078; (NF stage 20 to 28, RNA in situ) PMID:21089078
- ctbp2l.S: (NF stage 13, RNA in situ) PMID:17442301; (NF stage 25, RNA in situ) PMID:17442301; 1 more
- ctbs.S: (NF stage 18, RNA in situ) PMID:16109038
- ctcf.L: (NF stage 37 and 38, RNA in situ) PMID:11900981; (NF stage 14, RNA in situ) PMID:11900981
- ctdnep1.L: (NF stage 15, RNA in situ) PMID:12083771
- ctdsp2.L: (NF stage 32, RNA in situ) PMID:11784023; (NF stage 28, RNA in situ) PMID:11784023; 1 more
- ctnnb1.L: (NF stage 23 to 24, RNA in situ) PMID:1397690; (NF stage 15 to 20, RNA in situ) PMID:28634230; 1 more
- ctnnb1.S: (NF stage 9, RNA in situ) PMID:22056782; (NF stage 10.5 to 12, RNA in situ) PMID:22056782; 4 more
- ctnnd1.L: (NF stage 7 to 12.5, RNA in situ) PMID:19843587
- ctsl.L: (NF stage 21, RNA in situ) PMID:11566848
- cxcl12.L (C-X-C motif chemokine ligand 12 L homeolog): (NF stage 10, RNA in situ) PMID:23585357; (NF stage 19 to 26, RNA in situ) PMID:20643349; 2 more
- cxcl14.L: (NF stage 28, RNA in situ) PMID:19488965; (NF stage 35 and 36, RNA in situ) PMID:19488965; 1 more
- cxcr4.L (C-X-C motif chemokine receptor 4 L homeolog): (NF stage 25, RNA in situ) PMID:23712262; (NF stage 11, RNA in situ) PMID:16916602; 4 more
- cyp26a1.L (cytochrome P450 family 26 subfamily A member 1 L homeolog): (NF stage 11.5, RNA in situ) PMID:35372345; (NF stage 12.5, RNA in situ) PMID:10354487; 17 more
- cyp26a1.S: (NF stage 10.5, RNA in situ) PMID:9831640
- cyp26c1.S (cytochrome P450 family 26 subfamily C member 1 S homeolog): (NF stage 33 and 34, RNA in situ) PMID:18956319; (NF stage 18, RNA in situ) PMID:18956319; 3 more
- daam1.S: (NF stage 10.5, RNA in situ) PMID:15533824; (NF stage 20, RNA in situ) PMID:15533824
- dab2.L: (NF stage 17 to 18, RNA in situ) PMID:17176484
- dact1.L: (NF stage 14, RNA in situ) PMID:11970895; (NF stage 19, RNA in situ) PMID:11970895; 1 more
- dact1.S: (NF stage 26, RNA in situ) PMID:16219036
- dag1.L: (NF stage 19, RNA in situ) PMID:14516660; (NF stage 19, RNA in situ) PMID:16406325; 4 more
- dand5.S: (NF stage 10 to 12.5, RNA in situ) PMID:12588853
- dazap1.S: (NF stage 44, RNA in situ) PMID:19555680; (NF stage 32, RNA in situ) PMID:19555680; 1 more
- dazap2.S: (NF stage 19, RNA in situ) PMID:19555680; (NF stage 32, RNA in situ) PMID:19555680; 2 more
- dbn1.S: (NF stage 22 to 23, RNA in situ) PMID:18007592
- dbx1.L: (NF stage 14, RNA in situ) PMID:10851138; (NF stage 18, RNA in situ) PMID:10851138; 1 more
- dbx1.S: (NF stage 13, RNA in situ) PMID:26443638; (NF stage 16, RNA in situ) PMID:21035438; 2 more
- dbx2.L: (NF stage 15, RNA in situ) PMID:21806971
- dct.L: (NF stage 39, RNA in situ) PMID:21538684; (NF stage 27 to 32, RNA in situ) PMID:12812785; 7 more
- dctn1.L: (NF stage 20, RNA in situ) PMID:22507908; (NF stage 29 and 30, RNA in situ) PMID:22507908; 1 more
- ddit4.S: (NF stage 18, RNA in situ) PMID:15614765; (NF stage 18, RNA in situ) PMID:16109038; 1 more
- ddx20.L: (NF stage 14, RNA in situ) PMID:23824578
- ddx39a.S (DEAD-box helicase 39A S homeolog): (NF stage 28, RNA in situ) PMID:19900578; (NF stage 17, RNA in situ) PMID:19900578; 3 more
- ddx5.S: (NF stage 15 to 20, RNA in situ) PMID:28634230
- dek.L (DEK proto-oncogene L homeolog): (NF stage 15 to 20, RNA in situ) PMID:28634230
- denr.L: (NF stage 14 to 18, RNA in situ) PMID:24155242; (NF stage 8 to 9, RNA in situ) PMID:24155242; 1 more
- dgat2.L: (NF stage 18, RNA in situ) PMID:20503379; (NF stage 18, RNA in situ) PMID:19384961; 1 more
- dhcr7.L: (NF stage 32, RNA in situ) PMID:16752377; (NF stage 14, RNA in situ) PMID:16752377; 1 more
- dhfr.L: (NF stage 29 and 30, RNA in situ) PMID:26144049; (NF stage 26, RNA in situ) PMID:26144049
- dhh.L: (NF stage 15 to 16, RNA in situ) PMID:7671800
- dhrs3.L: (NF stage 13, RNA in situ) PMID:20563993; (NF stage 19, RNA in situ) PMID:20563993; 2 more
- dicer1.S: (NF stage 15 to 20, RNA in situ) PMID:20197067; (NF stage 20, RNA in situ) PMID:20197067; 3 more
- dimt1.L: (NF stage 37 and 38, RNA in situ) PMID:15254896
- dio2.L: (NF stage 62 to 64, RNA in situ) PMID:14729480
- dkk1.L: (NF stage 35 and 36, RNA in situ) PMID:22791896; (NF stage 24, RNA in situ) PMID:30797757; 3 more
- dkk1.S: (NF stage 32, RNA in situ) PMID:10495270; (NF stage 15 to 20, RNA in situ) PMID:19660447; 2 more
- dkk2.L: (NF stage 40, RNA in situ) PMID:11137016
- dlc1.S: (NF stage 15 to 20, RNA in situ) PMID:28634230
- dll1.L: (NF stage 12, RNA in situ) PMID:26092849; (NF stage 14 to 15, RNA in situ) PMID:11520668; 28 more
- dll3.L: (NF stage 22, RNA in situ) PMID:16397897; (NF stage 20, RNA in situ) PMID:16397897; 11 more
- dlx1.L: (NF stage 33 and 34, RNA in situ) PMID:25446275
- dlx2.L: (NF stage 26, RNA in situ) PMID:15930115; (NF stage 27 to 28, RNA in situ) PMID:25446275; 7 more
- dlx3.L: (NF stage 9, RNA in situ) PMID:12466200; (NF stage 13, RNA in situ) PMID:12466200; 4 more
- dlx3.S: (NF stage 18, RNA in situ) PMID:22318231; (NF stage 11 to 13, RNA in situ) PMID:22318231; 15 more
- dlx5.L: (NF stage 14, RNA in situ) PMID:9545539; (NF stage 14, RNA in situ) PMID:11461005; 23 more
- dlx6.L: (NF stage 17, RNA in situ) PMID:11461005; (NF stage 20, RNA in situ) PMID:11461005; 6 more
- dmbt1.S: (NF stage 15 to 20, RNA in situ) PMID:28634230
- dmrta1.L: (NF stage 14 to 17, RNA in situ) PMID:29277616; (NF stage 17 to 18, RNA in situ) PMID:16061812; 1 more
- dmrta1.S: (NF stage 13, RNA in situ) PMID:23064029; (NF stage 17, RNA in situ) PMID:23064029; 2 more
- dmrta2.S: (NF stage 12.5, RNA in situ) PMID:23064029; (NF stage 22, RNA in situ) PMID:23064029; 4 more
- dnah11.L: (NF stage 33 and 34, RNA in situ) PMID:19450574
- dnah5.L: (NF stage 18, RNA in situ) PMID:19450574; (NF stage 43, RNA in situ) PMID:19450574
- dnah9.S: (NF stage 32, RNA in situ) PMID:19450574; (NF stage 33 and 34, RNA in situ) PMID:19450574; 3 more
- dnajb11.L: (NF stage 18 to 20, RNA in situ) PMID:16172975; (NF stage 28, RNA in situ) PMID:16172975; 1 more
- dnajc27.L (DnaJ heat shock protein family (Hsp40) member C27 L homeolog): (NF stage 12, RNA in situ) PMID:11960701; (NF stage 24, RNA in situ) PMID:11960701
- dnmt1.L: (NF stage 20, RNA in situ) PMID:10673503; (NF stage 15 to 20, RNA in situ) PMID:28634230; 1 more
- dok1.L: (NF stage 20, RNA in situ) PMID:19389709
- dot1l.L: (NF stage 15 to 20, RNA in situ) PMID:28634230
- dpm1.S: (NF stage 10 to 20, RNA in situ) PMID:25403746
- dpysl2.L: (NF stage 13, RNA in situ) PMID:9675418; (NF stage 16, RNA in situ) PMID:9675418
- dpysl3.L: (NF stage 28, RNA in situ) PMID:17554687; (NF stage 15, RNA in situ) PMID:17554687; 7 more
- dpysl3.S: (NF stage 14, RNA in situ) PMID:19235717; (NF stage 24, RNA in situ) PMID:18627098; 1 more
- drg1.L: (NF stage 27, RNA in situ) PMID:14644502; (NF stage 22, RNA in situ) PMID:14644502; 2 more
- drg2.S: (NF stage 22, RNA in situ) PMID:14644502; (NF stage 27, RNA in situ) PMID:14644502
- dse.L: (NF stage 13, RNA in situ) PMID:29370293; (NF stage 27, RNA in situ) PMID:29370293; 9 more
- dse.S: (NF stage 28, RNA in situ) PMID:29370293; (NF stage 18, RNA in situ) PMID:29370293; 4 more
- dsel.L: (NF stage 29 and 30, RNA in situ) PMID:29370293; (NF stage 32, RNA in situ) PMID:29370293; 2 more
- dusp6.L: (NF stage 24, RNA in situ) PMID:8861094; (NF stage 14, RNA in situ) PMID:15704110; 6 more
- dvl1.L: (NF stage 23, RNA in situ) PMID:19618470; (NF stage 25, RNA in situ) PMID:22028899; 1 more
